Organism: Dictyostelium discoideum
Source: Gene Ontology annotations
Aspect: cellular component
Evidence codes: IDA direct assay; IEA electronic annotation; NAS non-traceable author statement

Genes annotated directly (11):
- trap1 (heat shock protein Hsp90 family protein): located in, NAS PMID:15652353
- cotC: located in, IDA PMID:499661; IEA
- cotB: is active in, IDA PMID:499661 | located in, IEA
- dscE (discoidin II): located in, IDA PMID:6240298
- cotA: is active in, IDA PMID:11428129; IDA PMID:499661 | located in, IEA
- psvA (prespore vesicle protein): located in, IDA PMID:9692967; IEA
- cotD: located in, IDA PMID:11428129; IDA PMID:8760935; IEA
- pspD: located in, IEA | part of, IDA PMID:8174787
- cotE: located in, IDA PMID:17416892; IEA
- pspB (prespore protein): located in, IDA PMID:11428129; IEA
- spiA: located in, IDA PMID:1592257

Genes annotated directly: located in, IEA (5):
- colB (Cna B-type domain-containing protein)
- DDB_G0279541 (hypothetical protein)
- DDB_G0283555 (hypothetical protein)
- DDB_G0289517 (hypothetical protein)
- sigD

Further genes annotated to more specific terms (2):
pspA, zakA

GO term: spore wall
The specialized envelope lying outside the cell membrane of a spore.
Identifier: GO:0031160
Synonyms: spore coat
Parent terms: is a cell wall
Child terms with annotated genes: asexual spore wall (2)
